definitive endoderm
Mus musculus, Alliance of Genome Resources curated wild-type expression

Identifier: EMAPA:16070
Parent terms: part of embryo endoderm
Aspect: anatomical structure

Genes expressed here (46):
- Apela (apelin receptor early endogenous ligand): (TS11, RNA in situ) PMID:20153842
- Cer1 (cerberus 1, DAN family BMP antagonist): (TS09, RNA in situ) PMID:10498685; (TS11, RNA in situ) PMID:10603343; 16 more
- Chst15 (carbohydrate sulfotransferase 15): (TS10, RNA in situ) PMID:21553379; (TS10, RNA in situ) PMID:17051481; 1 more
- Cldn4 (claudin 4): (TS10, RNA in situ) PMID:18973680; (TS11, RNA in situ) PMID:18973680
- Col2a1 (collagen, type II, alpha 1): (TS11, immunohistochemistry) PMID:20730911; (TS11, RNA in situ) PMID:20730911
- Cpm (carboxypeptidase M): (TS11, RNA in situ) PMID:18973680
- Dkk1 (dickkopf WNT signaling pathway inhibitor 1): (TS09, RNA in situ) PMID:10495270; (TS11, RNA in situ) PMID:17127040; 2 more
- Eda (ectodysplasin-A): (TS10, RNA in situ) PMID:10534613; (TS11, RNA in situ) PMID:10534613
- Efna1 (ephrin A1): (TS11, RNA in situ) PMID:9831653
- Elof1 (ELF1 homolog, elongation factor 1): (TS11, knock-in reporter) PMID:31276560
- Emb (embigin): (TS11, RNA in situ) PMID:14613977
- Eomes (eomesodermin): (TS11, immunohistochemistry) PMID:33199445; (TS10, immunohistochemistry) PMID:21763783; 3 more
- Esrp1 (epithelial splicing regulatory protein 1): (TS11, RNA in situ) PMID:23233200
- Flrt3 (fibronectin leucine rich transmembrane protein 3): (TS11, knock-in reporter) PMID:18448090
- Foxa2 (forkhead box A2): (TS11, RNA in situ) PMID:10430909; (TS11, RNA in situ) PMID:10985852; 10 more
- Fzd5 (frizzled class receptor 5): (TS11, RNA in situ) PMID:17576136
- Hesx1 (homeobox gene expressed in ES cells): (TS11, RNA in situ) PMID:26494787
- Hgf (hepatocyte growth factor): (TS10, RNA in situ) PMID:8631159; (TS11, RNA in situ) PMID:8631159
- Hhex (hematopoietically expressed homeobox): (TS11, RNA in situ) PMID:11291863; (TS11, RNA in situ) PMID:26494787; 6 more
- Hnf1b (HNF1 homeobox B): (TS11, knock-in reporter) PMID:10518496
- Itga3 (integrin alpha 3): (TS11, RNA in situ) PMID:18973680
- Kdm5b (lysine demethylase 5B): (TS11, RNA in situ) PMID:14613977
- Lama1 (laminin, alpha 1): (TS11, RNA in situ) PMID:15895400
- Lamb1 (laminin B1): (TS11, RNA in situ) PMID:15895400
- Lhx1 (LIM homeobox protein 1): (TS11, knock-in reporter) PMID:26494787; (TS10, knock-in reporter) PMID:26494787; 1 more
- Met (met proto-oncogene, receptor tyrosine kinase): (TS10, RNA in situ) PMID:8631159; (TS11, RNA in situ) PMID:8631159
- Nepn (nephrocan): (TS10, RNA in situ) PMID:17683524
- Nhlrc2 (NHL repeat containing 2): (TS11, knock-in reporter) PMID:35258166
- Otx2 (orthodenticle homeobox 2): (TS11, knock-in reporter) PMID:10985852; (TS11, RNA in situ) PMID:10985852
- Pkdcc (protein kinase domain containing, cytoplasmic): (TS10, RNA in situ) PMID:21553379; (TS11, RNA in situ) PMID:19097194
- Prdm1 (PR domain containing 1, with ZNF domain): (TS11, immunohistochemistry) PMID:12204275
- Prdm4 (PR domain containing 4): (TS11, RNA in situ) PMID:23918801
- Sdc1 (syndecan 1): (TS11, immunohistochemistry) PMID:1765004
- Sfrp5 (secreted frizzled-related sequence protein 5): (TS11, RNA in situ) PMID:12972006
- Shh (sonic hedgehog signaling molecule): (TS11, RNA in situ) PMID:12091315
- Shisa2 (shisa family member 2): (TS10, RNA in situ) PMID:21553379; (TS10, RNA in situ) PMID:16773659; 1 more
- Smad3 (SMAD family member 3): (TS10, RNA in situ) PMID:10862745
- Smim14 (small integral membrane protein 14): (TS10, RNA in situ) PMID:21553379
- Sox17 (SRY (sex determining region Y)-box 17): (TS11, RNA in situ) PMID:11973269; (TS11, RNA in situ) PMID:19896480; 4 more
- T (brachyury, T-box transcription factor T): (TS10, immunohistochemistry) PMID:33999917; (TS10, RNA in situ) PMID:1689462
- Taf4b (TATA-box binding protein associated factor 4b): (TS10, RNA in situ) PMID:27026076
- Tes (testin LIM domain protein): (TS11, knock-in reporter) PMID:17937400
- Tgif1 (TGFB-induced factor homeobox 1): (TS11, RNA in situ) PMID:16284942
- Tmprss2 (transmembrane protease, serine 2): (TS11, RNA in situ) PMID:17576135
- Trh (thyrotropin releasing hormone): (TS11, RNA in situ) PMID:19896480; (TS11, RNA in situ) PMID:17849455; 1 more
- Zic3 (zinc finger protein of the cerebellum 3): (TS10, RNA in situ) PMID:15261827
